Gene list: Aldesleukin
Species: Homo sapiens
Database: Harmonizome dataset DrugBank Drug Targets
Link: http://www.drugbank.ca/drugs/DB00041
Set type: drug
Association: protein-drug associations by manual literature curation
Measurement: association by literature curation

Genes (8):
- CYP2E1 (cytochrome P450 family 2 subfamily E member 1)
- CYP3A4 (cytochrome P450 family 3 subfamily A member 4)
- IL2RA (interleukin 2 receptor subunit alpha)
- IL2RB (interleukin 2 receptor subunit beta)
- IL2RG (interleukin 2 receptor subunit gamma)
- PLA2G4A (phospholipase A2 group IVA)
- PTGS2 (prostaglandin-endoperoxide synthase 2)
- XDH (xanthine dehydrogenase)
